carbon dioxide transport
Homo sapiens, Harmonizome dataset GO Biological Process Annotations 2023

The directed movement of carbon dioxide (CO2) into, out of or within a cell, or between cells, by means of some agent such as a transporter or pore. (Gene Ontology, GO_0015670)

Link: http://amigo.geneontology.org/amigo/term/GO_0015670
Set type: biological process
Association: gene-biological process associations from curated gene annotations
Measurement: association by literature curation

Genes (12):
- AQP1 (aquaporin 1 (Colton blood group))
- HBD (hemoglobin subunit delta)
- HBE1 (hemoglobin subunit epsilon 1)
- HBG1 (hemoglobin subunit gamma 1)
- RHAG (Rh associated glycoprotein)
- AQP5 (aquaporin 5)
- HBZ (hemoglobin subunit zeta)
- AQP6 (aquaporin 6)
- HBG2 (hemoglobin subunit gamma 2)
- HBA1 (hemoglobin subunit alpha 1)
- CA2 (carbonic anhydrase 2)
- HBB (hemoglobin subunit beta)
